glucose-6-phosphate transport
Sus scrofa, Gene Ontology annotations

The directed movement of glucose-6-phosphate into, out of or within a cell, or between cells, by means of some agent such as a transporter or pore. Glucose-6-phosphate is a monophosphorylated derivative of glucose with the phosphate group attached to C-6.

Identifier: GO:0015760
Parent terms: is a hexose phosphate transport
Aspect: biological process
Evidence codes: IBA biological aspect of ancestor; IEA electronic annotation

Genes annotated directly (3):
- SLC37A1 (solute carrier family 37 member 1): involved in, IBA; IEA
- SLC37A2 (solute carrier family 37 member 2): involved in, IBA; IEA
- SLC37A4 (solute carrier family 37 member 4): involved in, IBA
